# neural spine

Organism: Danio rerio
Source: Alliance of Genome Resources curated wild-type expression
Aspect: zebrafish anatomy

Neural spines are extensions of neural arches dorsal to the neural canal in the median skeletogenous septum. Neural spines are typically unpaired median structures but can be paired in some instances, e.g., in the abdominal region of basal teleosts such as Leptolepis, Elops, Megalops, and Hiodon).

Genes expressed here (4):
- bglap (bone gamma-carboxyglutamate protein): (Larval:Days 14-20, immunohistochemistry) PMID:16458082
- col1a1a (collagen, type I, alpha 1a): (Adult, RNA in situ) PMID:30707688
- nkx3-2 (NK3 homeobox 2): (Larval:Days 14-20, RNA in situ) PMID:17948314
- sost (sclerostin): (Adult, RNA in situ) PMID:30707688

Further genes annotated to more specific terms (1):
col2a1a

Identifier: ZFA:0001336
Synonyms: neural spines
Parent terms: is a endochondral bone; part of neural arch
Child terms with annotated genes: epural (1)
